Gene list: CARISOPRODOL
Species: Homo sapiens
Database: Harmonizome dataset DGIdb Drug Targets 2026
Description: A carbamate ester that is the mono-N-isopropyl derivative of meprobamate (which is a significant metabolite). Carisoprodol interrupts neuronal communication within the reticular formation and spinal cord, resulting in sedation and alteration in pain perception. It is used as a muscle relaxant in the symptomatic treatment of musculoskeletal conditions associated with painful muscle spasm. (Chemical Entities of Biological Interest Ontology, CHEBI_3419)
Link: https://dgidb.org/results?searchType=drug&searchTerms=CARISOPRODOL
Set type: drug
Association: protein-drug associations by data aggregation and curation
Measurement: association by data aggregation

Genes (2):
CBX1, CYP2C19
